Kinase: ALPK2 (alpha kinase 2)
Species: Homo sapiens
Database: KEA3, STRING library
Content: functional partners from STRING

Associated proteins (208):
A1BG-AS1, ABCC1, ABCC6, ABHD11, ABT1, ADNP2, AFAP1L1, AHNAK2, AKNAD1, ALDH2, ALDH6A1, ALPK1, ALPK3, AMFR, APOB, ARID1A, ARID5B, ASTE1, CACNA1D, CACNA2D1, CCDC112, CCDC178, CCDC59, CCDC68, CDH20,
CEMIP, CEP76, CFAP276, CHRDL1, CHST9, CLCC1, CLSTN2, COG2, COL17A1, COMMD10, CPLX4, CRYBG1, CUL7, CYTL1, DCHS2, DEF8, DHRS2, DNAH11, DNAH17, DTWD2, EEF2, EEF2K, EHD3, EIF2A, ELAC1,
ELAPOR1, ELOA3BP, EMP1, ENTPD7, EPYC, EYS, FAM181B, FBLN1, FBN3, FCGBP, FCSK, FNDC1, FNDC3B, FRAS1, FSD1, FTMT, FUCA1, FUS, GABRA3, GALNT15, GALNT7, GDF6, GGT7, GMIP, GNG2,
GNGT2, GPR25, GRID2, GRP, GSK3A, GUCY1B1, HELQ, HHIPL2, HMSD, HNRNPCL1, HRNR, IDH3G, IGF2BP2, IGFN1, IKBKE, ITPR2, KDSR, LILRA6, LMAN1, LOX, LRRC4C, LYPLA1, LYST, LZTR1, MAP3K1,
MEF2D, MEX3C, MFAP4, MOB3A, MUC12, MYO1A, MYO1B, NEK3, NETO1, NIBAN1, NPIPB3, NPIPB4, NRG4, OBSCN, OR11G2, OR7E24, OSGEPL1, OSMR, OTOG, P3H2, PACRG, PAK5, PAPPA, PCDHGB4, PDLIM1,
PGAP3, PGGT1B, PHLPP1, PIGN, PKD1L1, PLEKHA7, PLIN4, PMEPA1, POLE, POTED, PPP1R14C, PRAMEF2, PRKCH, PRSS54, PRUNE2, PRXL2A, PYGM, RBM20, RELCH, RNF152, RPS24, RSPH3, RTTN, SEC11C, SEC61B,
SERPINB10, SERPINB11, SERPINB12, SERPINB13, SERPINB3, SERPINB7, SERPINB8, SH3TC2, SIL1, SKA1, SLC14A2, SLC15A2, SLC22A24, SLC22A9, SLC27A6, SLC35A4, SLC8A1, SMARCE1, SMOX, SPATA6, SPHKAP, SPINK14, SUCNR1, SULT1A2, SYTL3,
TAF13, TECR, TGFBI, TIMM21, TMED10, TMEM167B, TMEM178A, TMEM181, TMEM182, TMX3, TP53INP1, TRPM6, TTN, UBXN7, URAD, USF3, VCL, VPS4B, WDR25, WDR47, WDR7, XIRP1, XPA, YIPF5, YIPF7,
ZCCHC2, ZNF430, ZNF474, ZNF532, ZNF680, ZNF738, ZNF750, ZNF83
